Organism: Homo sapiens
Source: Enrichr library Rummagene signatures
Set type: gene sets mined from supplementary tables of open-access papers
Resource: https://rummagene.com/

Labelled down (141):
LPL EPB41L4B SLC26A3 ZFP37 PLEKHA6 MAP6 TMED6 IRS2 MAP2 IGFBP2 DCLK2 GNMT PDK4 UNC80 GREB1 SLC22A23 OPRK1 ZNF836 PPP1R16A MERTK DNER HPGD ENAH FBXL16 FAM50B
ZNF841 STK39 GULP1 MANEAL IQCN SYT4 PDE4B SCUBE2 ANKH KCNMB2 NLGN1 B3GAT1 RHOU PEX11A ONECUT2 SNAP25 FOXD4L5 DIRAS2 CPLX3 TBX3 CCDC74A ZNF267 HGD GRIN3A NFIB
ASPHD1 SLC22A3 ST18 SCGB2A1 C5 GNAQ DDC ZMYND10 GC HSBP1L1 SCAMP5 OTULINL CPE IGF1R DOCK8 PCDHB2 AZGP1 BEX4 FOXD4L6 RASEF ARHGEF26 RAMP1 SHC2 ADRA2A SLC43A2
MCCC2 AFDN UNC13B SEZ6 MDK HOXA9 ABCA3 ACADL ASRGL1 CPLX1 SLC4A4 NALF1 PDLIM5 CNKSR3 MAOA RHOBTB3 CLU ZNF382 ALB SEZ6L2 ZSCAN18 SELENOP KCNH6 LIMCH1 HOXA10
NBEA LIFR ZNF385B PPM1E SLCO5A1 FOXD4L3 GCHFR NFIA BMX AMH MME TMEM150C STXBP5L AFF3 ZNF426 SCGB2A2 MBOAT2 FRY CTNNA2 HOXA11 FOXD4L1 CLGN NAV1 IGSF21 FAM110B
FMO5 CCDC74B FOXD4 MAGI2 SMPDL3A MYRIP GADD45G DNAH5 GNA14 FOXD4L4 CTNND2 IRX3 TP53INP1 CITED2 ARHGAP6 GPR137C

Gene set: PMC9414743-NIHMS1797327-supplement-2.xlsx-DEGs-Cluster2 DN
Study: PMC9414743
